# regulation of chromosome segregation

Organism: Gallus gallus
Source: Gene Ontology annotations
Aspect: biological process
Evidence codes: IEA electronic annotation; ISS sequence or structural similarity

Any process that modulates the frequency, rate or extent of chromosome segregation, the process in which genetic material, in the form of chromosomes, is organized and then physically separated and apportioned to two or more sets.

Genes annotated directly (4):
- ZNF207 (zinc finger protein 207): involved in, IEA
- PPP2R2D (protein phosphatase 2 regulatory subunit Bdelta): involved in, IEA; ISS
- PUM2 (pumilio RNA binding family member 2): involved in, IEA
- BUB1 (BUB1 mitotic checkpoint serine/threonine kinase): involved in, IEA

Further genes annotated to more specific terms (63):
- ANAPC1 (anaphase promoting complex subunit 1)
- ANAPC2 (anaphase promoting complex subunit 2)
- ANAPC4 (anaphase promoting complex subunit 4)
- ANAPC5 (anaphase promoting complex subunit 5)
- ANAPC7 (anaphase promoting complex subunit 7)
- ATM (ATM serine/threonine kinase)
- BECN1 (beclin 1)
- BUB1B (BUB1 mitotic checkpoint serine/threonine kinase B)
- C9orf78 (C9orf78 homolog)
- CDC16 (cell division cycle 16)
- CDC23 (cell division cycle 23)
- CDC27 (cell division cycle 27)
- CDC6 (cell division cycle 6)
- CDK5RAP2 (CDK5 regulatory subunit associated protein 2)
- CENPE (centromere protein E)
- CHFR (checkpoint with forkhead and ring finger domains)
- CSNK2A2 (casein kinase 2 alpha 2)
- CUL3 (cullin 3)
- DYNC1LI1 (dynein cytoplasmic 1 light intermediate chain 1)
- FBXO5 (F-box protein 5)
- GEN1 (GEN1, Holliday junction 5' flap endonuclease)
- GSG2 (germ cell associated 2, haspin)
- HECW2 (HECT, C2 and WW domain containing E3 ubiquitin protein ligase 2)
- HNRNPU (heterogeneous nuclear ribonucleoprotein U)
- HORMAD1 (HORMA domain containing 1)
- KAT2B (lysine acetyltransferase 2B)
- KLHL22 (kelch like family member 22)
- KNTC1 (kinetochore associated 1)
- LCMT1 (leucine carboxyl methyltransferase 1)
- MAD1L1 (MAD1 mitotic arrest deficient like 1)
- MAD2L1 (mitotic arrest deficient 2 like 1)
- MAD2L1BP (MAD2L1 binding protein)
- MAPK15 (mitogen-activated protein kinase 15)
- MOS (v-mos Moloney murine sarcoma viral oncogene homolog)
- NCAPG (non-SMC condensin I complex subunit G)
- NCAPG2 (non-SMC condensin II complex subunit G2)
- NDC80 (NDC80, kinetochore complex component)
- NEK6 (NIMA related kinase 6)
- NSMCE2 (NSE2/MMS21 homolog, SMC5-SMC6 complex SUMO ligase)
- NUMA1 (nuclear mitotic apparatus protein 1)
- PLK1 (polo like kinase 1)
- PLSCR1 (phospholipid scramblase 1)
- PRPF4B (pre-mRNA processing factor 4B)
- RAD18 (RAD18, E3 ubiquitin protein ligase)
- RAD21 (RAD21 cohesin complex component)
- RB1 (RB transcriptional corepressor 1)
- RCC2 (regulator of chromosome condensation 2)
- RIOK2 (RIO kinase 2)
- RMI2 (RecQ mediated genome instability 2)
- SIRT2 (sirtuin 2)
- SKA3 (spindle and kinetochore associated complex subunit 3)
- SMC4 (structural maintenance of chromosomes 4)
- SMC6 (structural maintenance of chromosomes 6)
- SPDL1 (spindle apparatus coiled-coil protein 1)
- TACC3 (transforming acidic coiled-coil containing protein 3)
- TEX14 (testis expressed 14, intercellular bridge forming factor)
- TPR (translocated promoter region, nuclear basket protein)
- TRIP13 (thyroid hormone receptor interactor 13)
- TTK (TTK protein kinase)
- USP44 (ubiquitin specific peptidase 44)
- XRCC3 (X-ray repair cross complementing 3)
- ZW10 (zw10 kinetochore protein)
- ZWILCH (zwilch kinetochore protein)

Identifier: GO:0051983
Parent terms: is a regulation of cell cycle process
Regulates: regulates chromosome segregation
Child terms with annotated genes: regulation of sister chromatid segregation (54); positive regulation of chromosome segregation (14); negative regulation of chromosome segregation (22); regulation of homologous chromosome segregation (2); regulation of chromosome separation (45)
